Disease: Van Maldergem syndrome 1
Species: Homo sapiens
Database: Alliance of Genome Resources disease annotations
Description: A Van Maldergem syndrome that has material basis in homozygous mutation in the DCHS1 gene on chromosome 11p15.
Identifier: DOID:0080585
Synonyms: VMLDS1
Parent terms: is a Van Maldergem syndrome
Evidence codes: IAGP association of genotype and phenotype

Associated genes (1):
- DCHS1 (dachsous cadherin-related 1): implicated, IAGP
